GO term: regulation of cartilage development
Species: Rattus norvegicus
Database: Gene Ontology annotations
Description: Any process that modulates the rate, frequency, or extent of cartilage development, the process whose specific outcome is the progression of the cartilage over time, from its formation to the mature structure. Cartilage is a connective tissue dominated by extracellular matrix containing collagen type II and large amounts of proteoglycan, particularly chondroitin sulfate.
Identifier: GO:0061035
Parent terms: is a regulation of multicellular organismal development
Regulates: regulates cartilage development
Child terms with annotated genes: regulation of chondrocyte differentiation (56); positive regulation of cartilage development (33); negative regulation of cartilage development (33)
Aspect: biological process
Evidence codes: ISO sequence orthology

Genes annotated directly (5):
- Scx (scleraxis bHLH transcription factor): involved in, ISO
- Bmp4 (bone morphogenetic protein 4): acts upstream of or within, ISO
- Smpd3 (sphingomyelin phosphodiesterase 3): acts upstream of or within, ISO
- Kat2a (lysine acetyltransferase 2A): involved in, ISO
- Tgfb1 (transforming growth factor, beta 1): acts upstream of or within, ISO

Further genes annotated to more specific terms (70):
- Adamts12 (ADAM metallopeptidase with thrombospondin type 1 motif, 12)
- Adamts7 (ADAM metallopeptidase with thrombospondin type 1 motif, 7)
- Axin2 (axin 2)
- Bmp1 (bone morphogenetic protein 1)
- Bmp10 (bone morphogenetic protein 10)
- Bmp2 (bone morphogenetic protein 2)
- Bmp6 (bone morphogenetic protein 6)
- Ccn1 (cellular communication network factor 1)
- Ccn2 (cellular communication network factor 2)
- Ccn4 (cellular communication network factor 4)
- Chadl (chondroadherin-like)
- Ctnnb1 (catenin beta 1)
- Ctsk (cathepsin K)
- Efemp1 (EGF-like fibulin extracellular matrix protein 1)
- Fgf18 (fibroblast growth factor 18)
- Frzb (frizzled-related protein)
- Gdf2 (growth differentiation factor 2)
- Gdf5 (growth differentiation factor 5)
- Gdf6 (growth differentiation factor 6)
- Glg1 (golgi glycoprotein 1)
- Gli2 (GLI family zinc finger 2)
- Gli3 (GLI family zinc finger 3)
- Grem1 (gremlin 1, DAN family BMP antagonist)
- Hoxa11 (homeobox A11)
- Hoxd11 (homeobox D11)
- Idua (alpha-L-iduronidase)
- Lep (leptin)
- Lnpk (lunapark, ER junction formation factor)
- Loxl2 (lysyl oxidase-like 2)
- Ltbp3 (latent transforming growth factor beta binding protein 3)
- Maf (MAF bZIP transcription factor)
- Mboat2 (membrane bound glycerophospholipid O-acyltransferase 2)
- Mdk (midkine)
- Mir21 (microRNA 21)
- Mkx (mohawk homeobox)
- Mustn1 (musculoskeletal, embryonic nuclear protein 1)
- Nkx3-2 (NK3 homeobox 2)
- Nog (noggin)
- Nr5a2 (nuclear receptor subfamily 5, group A, member 2)
- Pkdcc (protein kinase domain containing, cytoplasmic)
- Por (cytochrome p450 oxidoreductase)
- Prkg2 (protein kinase cGMP-dependent 2)
- Ptger1 (prostaglandin E receptor 1)
- Ptger4 (prostaglandin E receptor 4)
- Pth (parathyroid hormone)
- Pthlh (parathyroid hormone-like hormone)
- Ptpn11 (protein tyrosine phosphatase, non-receptor type 11)
- Rara (retinoic acid receptor, alpha)
- Rarb (retinoic acid receptor, beta)
- Rarg (retinoic acid receptor, gamma)
- Rflna (refilin A)
- Rflnb (refilin B)
- Runx2 (RUNX family transcription factor 2)
- Shox2 (SHOX homeobox 2)
- Six2 (SIX homeobox 2)
- Smad1 (SMAD family member 1)
- Smad3 (SMAD family member 3)
- Smad7 (SMAD family member 7)
- Snai2 (snail family transcriptional repressor 2)
- Sox5 (SRY-box transcription factor 5)
- Sox6 (SRY-box transcription factor 6)
- Sox9 (SRY-box transcription factor 9)
- Tgfb2 (transforming growth factor, beta 2)
- Tgfbr1 (transforming growth factor, beta receptor 1)
- Thrb (thyroid hormone receptor beta)
- Trps1 (transcriptional repressor GATA binding 1)
- Wnt5a (Wnt family member 5A)
- Wnt9a (Wnt family member 9A)
- Zbtb16 (zinc finger and BTB domain containing 16)
- Zfp219 (zinc finger protein 219)
